GO term: meiotic attachment of telomere to nuclear envelope
Species: Bos taurus
Database: Gene Ontology annotations
Description: The meiotic cell cycle process in which physical connections are formed between telomeric heterochromatin and the nuclear envelope, facilitating bouquet formation.
Identifier: GO:0070197
Parent terms: is a chromosome attachment to the nuclear envelope; is a meiotic cell cycle process; part of meiotic telomere tethering at nuclear periphery
Aspect: biological process
Evidence codes: IBA biological aspect of ancestor; IEA electronic annotation; ISS sequence or structural similarity

Genes annotated directly (2):
- TERB1 (telomere repeat binding bouquet formation protein 1): involved in, IEA
- TERB2 (telomere repeat binding bouquet formation protein 2): involved in, ISS; IBA
